ALX4 (ALX homeobox 4)
Homo sapiens, ChEA3 tissue library, brain

Content: genes co-expressed with the factor in samples of this tissue

Co-expressed genes (300):
HMCN1, PRRX1, MEOX2, TNMD, COL14A1, COL5A2, ADGRA2, AGTR2, EDNRA, COL25A1, COL1A2, BARX1, EMILIN1, SVEP1, VCAN, ECEL1, COL26A1, CXCL12, PRSS56, C1QTNF8, RARG, COL3A1, TWIST1, MME, HMX1,
SMR3B, NYNRIN, FBN3, FBLN2, CDH11, COL23A1, SERTAD4, PCOLCE, MXRA5, NPR3, IL11RA, CACNA1G, HSPA12B, INSRR, TBC1D2B, PCSK9, COL8A2, VEGFD, COL5A1, COL21A1, CD248, COL12A1, MAB21L2, PRRX2, KIF26B,
FAT4, PEAR1, PRSS12, DCHS1, PTH1R, SOSTDC1, XPNPEP2, DDR2, COL16A1, CDC42EP5, DCN, RP11-495P10.9, OLFML1, OLFML2B, TNN, FZD1, SULF2, GLT8D2, ISLR, FGFR1, MKX, KB-1572G7.5, ADAM33, WFIKKN2, ADAMTS2,
BOC, FBN1, IGFBP5, ROR2, MEGF6, CARTPT, WIF1, ADAMTS7, FLNB, ADAMTS10, LTBP4, PXDN, IGFBP4, SFRP2, FSTL1, COL11A1, DACT1, DKK2, SIX2, LAMB1, SLC22A3, MAB21L1, FKBP10, RRBP1, FBN2,
NFATC4, S1PR3, CHRND, TMEM100, FBLN1, SLC34A1, P4HA3, KCTD12, TNFAIP3, KB-1269D1.8, ROR1, MADCAM1, SEMA3F, EPHB4, CNTFR, IFITM3, NID2, SMOC2, RARRES2P2, CTB-60B18.23, H6PD, MTCO1P40, NR2F1, IFITM2, BNC2,
SERPINH1, TGFB3, MMP23A, ITGA8, TWIST2, NID1, PCDHGA3, ARHGAP28, RP11-123G9.1, YBX2, EMILIN3, HMGN2P25, FBXL21P, SIX1, GLTPD2, TGFBR3, PDE3A, ASPN, TMEM26, STRA6, IGSF3, P4HB, COL1A1, RP11-214N15.5, AC010492.4,
RIPOR3, TMSB4X, EDN3, FBXL7, TNS3, ADAMTS9, LAMA4, KIRREL1, HOXA10, KANK2, SNAI2, CUL7, TIMP3, HMGA2, PDGFRB, INPPL1, PTK7, TMEM119, CTLA4, CAPN6, PAPPA2, HEPH, MDFI, PBX2, CGB7,
MYOD1, RPSAP60, SCARA5, P3H3, KERA, MFAP4, SCARF2, SMAD3, ADAMTSL1, PLEKHG2, DIO3, BMF, MFAP2, TTC29, CPED1, CALR, SGCD, ELN, RP4-659I19.1, MDK, MSX2, CDON, GDF10, PAPPA, CKAP4,
GOLGA2P7, NKD1, MN1, SEC24D, CLMP, OR6A2, CD86, PSAT1P4, IGHV3-38, TMEM214, ARHGEF40, KDELR1, STAT6, RP11-390F4.2, KLK15, RP11-713P14.1, TNRC18, RD3L, RP4-539M6.18, ZNRF3, IGFBP2, CHD3, RBMS1, BAGE5, KDELR2,
TTYH3, C2orf69P1, FRZB, EFNB1, PDLIM7, COLEC12, C1QTNF7, LTBP1, NTN3, SNRPCP20, PYCR1, CRISPLD2, CPXM1, FUS, NOTCH3, RP11-177C12.1, ASAP3, MARVELD1, SLC40A1, GANAB, NME4, INHBA, SND1, ISYNA1, MOCS1P1,
OR10AE1P, SNRPEP7, SERINC2, SLC39A7, TRIL, GAS2, POGLUT3, NET1, GAL3ST2, ADAMTS15, IGHEP2, CLCN5, MRC2, ZBED1P1, GPC4, OPTC, GFI1, NPC2, LA16C-349E11.1, CORO1B, CNN2, ZFP36L1, YRDCP3, OR4A7P, RP11-536C10.20,
OR8H2, LCE6A, TEX44, MAST2, HAND2, CFL1, EMILIN2, UGT2B24P, RP11-551G24.3, PKDCC, HOXA11, PRKAG3, PDIA3, SSPOP, WNT11, CICP23, ABL1, CTB-60B18.22, B3GNT3, SNX19P2, GPC3, CRABP1, ADRA2C, LEF1, ACTG1
